Gene list: PMC12425925-DataSheet1.pdf-26-RUNX3_RUNX3
Species: Homo sapiens
Database: Harmonizome dataset Rummagene Transcription Factor Associations 2026
Study: PMC12425925
Set type: transcription factor
Association: gene-transcription factor associations from automated text-mining of biomedical literature
Measurement: association by text-mining

Genes (30):
- STAT3 (signal transducer and activator of transcription 3)
- NKX2-3 (NK2 homeobox 3)
- UBE2D1 (ubiquitin conjugating enzyme E2 D1)
- TNFSF15 (TNF superfamily member 15)
- LACC1 (laccase domain multifunctional purine nucleosidase 1)
- ZNF365 (zinc finger protein 365)
- TNFSF18 (TNF superfamily member 18)
- CREM (cAMP responsive element modulator)
- MTMR3 (myotubularin related protein 3)
- CCDC6 (coiled-coil domain containing 6)
- YDJC (YdjC chitooligosaccharide deacetylase homolog)
- PLCL1 (phospholipase C like 1 (inactive))
- CD244 (CD244 molecule)
- GCKR (glucokinase regulator)
- ELF1 (E74 like ETS transcription factor 1)
- IL12RB2 (interleukin 12 receptor subunit beta 2)
- ABCB11 (ATP binding cassette subfamily B member 11)
- TNFRSF6B (TNF receptor superfamily member 6b)
- IL27 (interleukin 27)
- ICOSLG (inducible T cell costimulator ligand)
- CCR6 (C-C motif chemokine receptor 6)
- PRDX5 (peroxiredoxin 5)
- TBC1D1 (TBC1 domain family member 1)
- ZMIZ1 (zinc finger MIZ-type containing 1)
- REL (REL proto-oncogene, NF-kB subunit)
- IL12B (interleukin 12B)
- HELZ2 (helicase with zinc finger 2)
- VAMP3 (vesicle associated membrane protein 3)
- JAK2 (Janus kinase 2)
- GPR65 (G protein-coupled receptor 65)
